microRNA set: DPH7
Species: Homo sapiens
Database: miEAA, NPInter precursor

microRNAs (2):
hsa-mir-6807, hsa-mir-6838
